ZNF84 (zinc finger protein 84)
Homo sapiens, DoRothEA, low-confidence levels D and E

Confidence scale: A (highest, curated) to E (lowest, predicted from motifs or co-expression)

Confidence E, positive mode of regulation (347):
ABHD18, ACVR2B, ADNP, AGO3, AHSA2P, ALG10B, ALG13, AMY2B, ANAPC4, ANKAR, ANKRA2, ANKRD10, ANKRD49, ANKS3, ARGLU1, ARMCX4, ATG12, ATM, ATP6AP1L, ATXN3, BBS1, BBS4, BCLAF3, BIVM, BRD10,
C12orf76, C2CD5, C8orf44, CAPRIN2, CARF, CCDC14, CCDC146, CCDC191, CCDC30, CCDC66, CCDC82, CCNL2, CCNT2, CDC16, CDK13, CEP290, CEP43, CEP44, CEP95, CFAP44, CFAP91, CFL1, CLEC2D, CLK4, COA5,
COMMD3, COX11, CRAMP1, CRYGS, CRYZL1, CSPP1, DCP2, DCUN1D4, DDX17, DGKE, DMTF1, DPY19L4, DTWD1, DZIP3, ECHDC2, EFHC1, EGFL8, ELP1, ELP2, EPC1, EPM2AIP1, FANCL, FMR1, FRA10AC1, G2E3,
GAS2, GATAD1, GCFC2, GGA2, GOLGA8N, GOPC, GPALPP1, GPATCH2L, GTF2IRD2B, HAUS3, HECTD2, HELQ, HERC4, HINFP, HNRNPA1L2, ICE2, IFT172, IFT80, IKZF5, INTS6L, KANSL3, KAT2A, KHDC4, KIAA0753, KIN,
KLHDC1, KMT5B, KPNA5, KRABD4, KRIT1, L3MBTL1, LIPT1, LMLN, LRRC37A3, LRRC37B, LUC7L, LUC7L3, MBTD1, MDM4, MFSD8, MITD1, MLH3, MON2, MORN4, MPHOSPH8, MSANTD2, MTERF2, MTERF4, MTMR3, MTRF1,
MTX3, N4BP2L2, NBPF11, NDUFAF6, NHLRC2, NHLRC3, NPHP1, NPHP3, NR2C1, NRF1, NUP42, ORC4, OSGEPL1, OTUD3, PABIR2, PAN2, PARP6, PAXBP1, PCMTD1, PGBD1, PJVK, PMS1, PNISR, PNN, POGZ,
POLG2, POLI, PPP1R3E, PPWD1, PRP4K, PRPF3, PRPF39, PSMB6, PTAR1, PWWP2A, RABL2A, RBBP6, RBM26, RBM39, RBM5, RIC3, RNPC3, RPAP2, RSRP1, RUFY2, RWDD3, S100PBP, SCAF11, SCAI, SENP7,
SETD4, SETDB2, SF3B1, SLC25A27, SLF2, SMARCAD1, SMC6, SMURF2, SPATA7, SPEF2, SPIN3, SREK1, SRSF5, SS18L1, STX16, SUPT20H, TARS3, TASOR, THAP6, THAP9, THEM4, THOC1, TIA1, TIAL1, TIGD1,
TIGD7, TMEM161B, TMEM42, TMEM50B, TNRC6A, TOGARAM1, TRA2A, TRIM52, TRMT10B, TRMT13, TSC1, TSLIG2, TTC14, TTC17, TTC21A, TTC31, TUBE1, TYW5, U2SURP, UBN2, USP48, USP49, USPL1, VN1R1, VPS13C,
VPS36, WDR11, WDR27, WDR33, ZBED11, ZBED5, ZBTB1, ZBTB25, ZBTB26, ZBTB44, ZC3H11A, ZC3H6, ZC3H8, ZCCHC8, ZDHHC17, ZDHHC6, ZFP14, ZFP2, ZFP28, ZFP30, ZFP62, ZFP90, ZMAT1, ZMYM1, ZMYM6,
ZNF10, ZNF112, ZNF12, ZNF133, ZNF140, ZNF141, ZNF160, ZNF175, ZNF181, ZNF182, ZNF211, ZNF224, ZNF225, ZNF226, ZNF234, ZNF248, ZNF25, ZNF251, ZNF260, ZNF274, ZNF280D, ZNF286A, ZNF286B, ZNF302, ZNF320,
ZNF322, ZNF337, ZNF33B, ZNF345, ZNF347, ZNF354B, ZNF354C, ZNF37A, ZNF382, ZNF383, ZNF397, ZNF404, ZNF415, ZNF419, ZNF432, ZNF439, ZNF44, ZNF461, ZNF470, ZNF471, ZNF493, ZNF502, ZNF506, ZNF512, ZNF517,
ZNF518A, ZNF525, ZNF527, ZNF528, ZNF529, ZNF540, ZNF546, ZNF548, ZNF549, ZNF550, ZNF558, ZNF559, ZNF566, ZNF571, ZNF577, ZNF585A, ZNF585B, ZNF594, ZNF595, ZNF599, ZNF605, ZNF606, ZNF607, ZNF615, ZNF626,
ZNF638, ZNF662, ZNF665, ZNF667, ZNF677, ZNF701, ZNF717, ZNF721, ZNF75D, ZNF761, ZNF765, ZNF766, ZNF789, ZNF793, ZNF83, ZNF875, ZNF891, ZNF91, ZRANB2, ZSCAN26, ZSCAN30, ZSCAN9
